# KIF2C

Organism: Homo sapiens
Source: Enrichr library BioPlex 2017
Set type: proteins that physically interact with the named protein or belong to its complex
Resource: http://bioplex.hms.harvard.edu/

Genes (12):
BMP1, DNM3, KIF2B, KLHL40, MED21, NTAQ1, PAPLN, RELL2, SGF29, TCP10L, TNFRSF1A, TYW3
